Organism: Homo sapiens
Source: MSigDB 2026.2.Hs, Human Phenotype Ontology

Members (7):
B3GALT6, RNU4ATAC, ATP7A, AMER1, CTNNB1, SMAD4, GUSB

Gene set: HP_LARGE_ILIAC_WING
Large iliac wing. Increased size of the ilium ala. [https://orcid.org/0000-0002-0736-9199]
Exact source: HP:0008818
